typical nemaline myopathy
Homo sapiens, GenCC gene-disease validity submissions

Identifier: MONDO:0015737

Genes (6):
- NEB (nebulin): supportive (autosomal dominant, Orphanet)
- KLHL41 (kelch like family member 41): supportive (autosomal dominant, Orphanet) PMID:24268659
- CFL2 (cofilin 2): supportive (autosomal dominant, Orphanet) PMID:17160903
- ACTA1 (actin alpha 1, skeletal muscle): supportive (autosomal dominant, Orphanet)
- TPM2 (tropomyosin 2): supportive (autosomal dominant, Orphanet)
- LMOD3 (leiomodin 3): supportive (autosomal dominant, Orphanet) PMID:25250574
